Relations of Homo sapiens PYGO2 in curated interaction databases, through Pathway Commons

PYGO2 interacts with AKT1 (BioGRID) [PMID 26170450]; AR (IntAct/BioGRID) [PMID 33640491]; ASH2L (BioGRID) [PMID 20937768]; BCL9 (IntAct/BioGRID/HPRD) [PMID 11955446, 16630820, 17113272, 21399610, 24981860, 31073027]; BCL9L (IntAct/BioGRID) [PMID 24981860, 33961781]; CDC73 (IntAct/HPRD) [PMID 16630820]; CREBBP (BioGRID) [PMID 19555349]; CTNNB1 (BioGRID/HPRD) [PMID 16630820, 24360964]; CUL4A (BioGRID) [PMID 26170450]; DCAF1 (BioGRID) [PMID 26170450]; DDB1 (BioGRID) [PMID 26170450]; ERG (IntAct/BioGRID) [PMID 35140242]; ETV4 (IntAct/BioGRID) [PMID 35140242]; GRHPR (IntAct/BioGRID) [PMID 24981860]; HNRNPH1 (BioGRID) [PMID 26760575]; IRF4 (IntAct/BioGRID) [PMID 35140242]; JRK (IntAct) [PMID 21399610]; KAT2A (BioGRID) [PMID 20937768]; KLC2 (BioGRID) [PMID 22939629]; KLF15 (IntAct/BioGRID) [PMID 35140242]; KMT2D (BioGRID) [PMID 20937768]; LHX1 (IntAct/BioGRID) [PMID 35140242]; LHX3 (IntAct/BioGRID) [PMID 35140242]; LHX4 (IntAct/BioGRID) [PMID 35140242]; LHX8 (IntAct/BioGRID) [PMID 35140242].
PYGO2 interacts with MOV10 (BioGRID) [PMID 22658674]; NF2 (BioGRID) [PMID 20937768]; NUP35 (BioGRID) [PMID 32344865]; NXF1 (BioGRID) [PMID 22658674]; PAX7 (IntAct/BioGRID) [PMID 35140242]; PAX8 (IntAct/BioGRID) [PMID 35140242]; PAX9 (IntAct/BioGRID) [PMID 35140242]; RBBP5 (BioGRID) [PMID 20937768]; SORCS3 (IntAct) [PMID 32296183]; SOX2 (IntAct/BioGRID) [PMID 35140242]; SOX5 (IntAct/BioGRID) [PMID 35140242]; SOX6 (IntAct/BioGRID) [PMID 35140242]; SP7 (IntAct/BioGRID) [PMID 35140242]; SUPT3H (BioGRID) [PMID 20937768]; TBR1 (IntAct/BioGRID) [PMID 35140242]; TLE3 (BioGRID) [PMID 37689310]; TLX1 (IntAct/BioGRID) [PMID 35140242]; TLX2 (IntAct/BioGRID) [PMID 35140242]; TLX3 (IntAct/BioGRID) [PMID 35140242]; TPI1 (IntAct/BioGRID) [PMID 24981860]; TRIP6 (BioGRID) [PMID 26344197]; TRRAP (BioGRID) [PMID 20937768]; WDR5 (BioGRID) [PMID 20937768].